# response to peptide hormone

Organism: Gallus gallus
Source: Gene Ontology annotations
Aspect: biological process
Evidence codes: IBA biological aspect of ancestor

Any process that results in a change in state or activity of a cell or an organism (in terms of movement, secretion, enzyme production, gene expression, etc.) as a result of a peptide hormone stimulus. A peptide hormone is any of a class of peptides that are secreted into the blood stream and have endocrine functions in living animals.

Genes annotated directly: involved in, IBA (8):
AKT3, LOC101750560, STAT1, STAT2, STAT3, STAT4, STAT5A, STAT6

Further genes annotated to more specific terms (132):
A0A8V0X5D3, A0A8V0XX09, A0A8V0YJ50, A0A8V0ZS15, A0A8V0ZYL9, A0A8V1AFM6, ACTN2, AGT, AGTR1, AGTR2, AGTRAP, AHCYL1, APC, BCAR3, BGLAP, C2CD5, CAPN10, CAV1, CAV2, CHAT, CPEB2, CRHBP, CRHR1, CRHR2, CRY2,
CYP11A1, CYP24A1, CYP27A1, CYP27C1, DENND4C, DNAI1, E1BVU0, EIF6, ENPP1, EPRS, FER, FOXO1, FOXO4, GCG, GCGR, GH, GHR, GHRHR, GNRHR, GOT1, GPER1, GPLD1, GRB10, GRB14, GRB2,
HDAC9, HRAS, IGF1, IGF1R, IGF2, INHBB, INPP5K, INSIG1, INSIG2, INSR, INSRR, IRS4, JAK1, JAK2, JAK3, KAT2B, KCNQ1, LEP, LHCGR, LOC107051846, LOC772096, LPIN1, LPIN2, MAPK3, MAPKAP1,
MMP2, MTOR, MYO5A, NFKB1, NPR2, NR3C1, NR4A1, NR4A3, OGT, OTOP1, PARP1, PCK1, PCK2, PCSK9, PDK4, PIK3AP1, PIK3R1, PIK3R2, PIK3R3, PKLR, PLA2G5, POMC, POU4F2, PRKAR1A, PRKCI,
PRKCZ, PRKDC, RAB10, RAB31, RAF1, RARA, RB1, RHOQ, RPS6KB1, SESN3, SHC1, SIRT1, SLC25A33, SLC2A1, SLC30A10, SOCS2, SOCS7, SORT1, SOS2, SRC, STXBP4, SYAP1, TBC1D4, TCF12, TGFB2,
TLDC1, TRPV4, TSHR, TUSC5, TYK2, ZBTB7B, ZDHHC7

Identifier: GO:0043434
Synonyms: response to peptide hormone stimulus; response to polypeptide hormone stimulus
Parent terms: is a response to hormone; is a response to nitrogen compound; is a response to oxygen-containing compound
Child terms with annotated genes: response to insulin (87); response to glucagon (5); response to luteinizing hormone (2); response to corticotropin-releasing hormone (7); response to growth hormone (14); cellular response to peptide hormone stimulus (117); response to gonadotropin-releasing hormone (3); response to thyrotropin-releasing hormone (1); response to melanocyte-stimulating hormone (1); response to angiotensin (12)
